# SPATA21

Organism: Homo sapiens
Source: miEAA, miRTarBase mature

microRNAs (8):
- hsa-miR-124-5p
- hsa-miR-1304-3p
- hsa-miR-1306-5p
- hsa-miR-4772-3p
- hsa-miR-498-5p
- hsa-miR-6736-3p
- hsa-miR-6787-3p
- hsa-miR-6890-3p
